Organism: Homo sapiens
Source: TargetScan Human 7.2
Method: predicted from conserved seed matches in 3' UTRs; 8mer sites are usually the strongest, then 7mer-m8 and 7mer-A1

Predicted targets whose best site is 7mer-a1 (67):
- SGIP1 (SH3GL interacting endocytic adaptor 1)
- RCSD1 (RCSD domain containing 1)
- IGF2R (insulin like growth factor 2 receptor)
- STK40 (serine/threonine kinase 40)
- PDF (peptide deformylase, mitochondrial)
- PHOX2B (paired like homeobox 2B)
- PIP5K1B (phosphatidylinositol-4-phosphate 5-kinase type 1 beta)
- AMN (amnion associated transmembrane protein)
- LIN28A (lin-28 RNA binding posttranscriptional regulator A)
- C17orf75 (chromosome 17 open reading frame 75)
- QKI (QKI, KH domain containing RNA binding)
- EFCAB2-AS1 (EFCAB2 antisense RNA 1)
- PPP1R11 (protein phosphatase 1 regulatory inhibitor subunit 11)
- PIK3CB (phosphatidylinositol-4,5-bisphosphate 3-kinase catalytic subunit beta)
- NFATC2 (nuclear factor of activated T cells 2)
- WASF2 (WASP family member 2)
- RNF4 (ring finger protein 4)
- SEMA3G (semaphorin 3G)
- RIMS2 (regulating synaptic membrane exocytosis 2)
- SCN1A (sodium voltage-gated channel alpha subunit 1)
- WASF3 (WASP family member 3)
- BMPR1A (bone morphogenetic protein receptor type 1A)
- TASOR (transcription activation suppressor)
- USP44 (ubiquitin specific peptidase 44)
- GGA2 (golgi associated, gamma adaptin ear containing, ARF binding protein 2)
- IMPA2 (inositol monophosphatase 2)
- EDNRB (endothelin receptor type B)
- EIF5A2 (eukaryotic translation initiation factor 5A2)
- GINM1 (glycosylated integral membrane protein 1)
- TNIK (TRAF2 and NCK interacting kinase)
- SAMD8 (sterile alpha motif domain containing 8)
- SETD9 (SET domain containing 9)
- DNAJB14 (DnaJ heat shock protein family (Hsp40) member B14)
- DLGAP2 (DLG associated protein 2)
- GRK5 (G protein-coupled receptor kinase 5)
- MYO6 (myosin VI)
- TLCD2 (TLC domain containing 2)
- MYT1 (myelin transcription factor 1)
- SRRD (SRR1 domain containing)
- ZFYVE1 (zinc finger FYVE-type containing 1)
- SLITRK3 (SLIT and NTRK like family member 3)
- MOSMO (modulator of smoothened)
- TTL (tubulin tyrosine ligase)
- GATA6 (GATA binding protein 6)
- RCAN1 (regulator of calcineurin 1)
- PER1 (period circadian regulator 1)
- RIPOR2 (RHO family interacting cell polarization regulator 2)
- VAT1 (vesicle amine transport 1)
- IKZF3 (IKAROS family zinc finger 3)
- TAF9B (TATA-box binding protein associated factor 9b)
- BAG1 (BAG cochaperone 1)
- GRSF1 (G-rich RNA sequence binding factor 1)
- COG8 (component of oligomeric golgi complex 8)
- ATG7 (autophagy related 7)
- DGKG (diacylglycerol kinase gamma)
- VTI1B (vesicle transport through interaction with t-SNAREs 1B)
- SOX5 (SRY-box transcription factor 5)
- ROBO1 (roundabout guidance receptor 1)
- CNTFR (ciliary neurotrophic factor receptor)
- MAN1C1 (mannosidase alpha class 1C member 1)
- SRRM4 (serine/arginine repetitive matrix 4)
- CRNKL1 (crooked neck pre-mRNA splicing factor 1)
- KPNA6 (karyopherin subunit alpha 6)
- GOSR1 (golgi SNAP receptor complex member 1)
- CENPX (centromere protein X)
- TM9SF2 (transmembrane 9 superfamily member 2)
- ENSG00000272617

Predicted targets whose best site is 7mer-m8 (94):
AC012215.1, ACYP2, ADAM19, AFAP1L2, ARMH3, C17orf78, CAMSAP1, CASK, CDC14A, CDON, CDS1, CELF2, CELF3, CRB3, DDX49, DENND2B, DUSP16, DYNLL2, ERI2, FBXO28, FLOT2, FRYL, FZD1, GATD3, GDNF,
GLYATL3, GMPS, GNL1, GPR75, GRID1, HIC2, HSPA4L, IST1, JAZF1, KCMF1, KCND3, KCNK10, KIF24, KMT2D, LAYN, LRRC15, LTB, MAPT, MFHAS1, MIMS1, MTDH, MYO5A, NF2, NPAS4, NRP2,
NSD1, NUDT17, PBX2, PDE7A, PDZD8, PGK1, PNKP, POLH, POLR3H, POU3F2, PPP1R3B, PRX, PTGFRN, RFX7, RNF32, RPS15, RUFY1, RUNX1T1, SACK1F, SLC19A3, SLC39A1, SLC66A2, SLCO3A1, SMARCA5, SP8,
SPI1, SPRY3, STRBP, STRN, STXBP6, TANC2, TMEM200C, TMEM216, TMEM33, UNC5D, VPS52, WDR12, XKR4, ZBTB8B, ZC3H6, ZNF148, ZNF532, ZNRF2, ZNRF3

Predicted targets whose best site is 8mer (122):
- PRKAA2 (protein kinase AMP-activated catalytic subunit alpha 2)
- GPBP1 (GC-rich promoter binding protein 1)
- CD3D (CD3 delta subunit of T-cell receptor complex)
- ZDHHC13 (zDHHC palmitoyltransferase 13)
- PRCP (prolylcarboxypeptidase)
- ZNF512B (zinc finger protein 512B)
- HEYL (hes related family bHLH transcription factor with YRPW motif like)
- FAM169A (family with sequence similarity 169 member A)
- UBA6 (ubiquitin like modifier activating enzyme 6)
- VASN (vasorin)
- ZSCAN29 (zinc finger and SCAN domain containing 29)
- SLC2A3 (solute carrier family 2 member 3)
- CELF1 (CUGBP Elav-like family member 1)
- USP3 (ubiquitin specific peptidase 3)
- LRRC8B (leucine rich repeat containing 8 VRAC subunit B)
- BRD4 (bromodomain containing 4)
- SCN3B (sodium voltage-gated channel beta subunit 3)
- WWC2 (WW and C2 domain containing 2)
- PDHB (pyruvate dehydrogenase E1 subunit beta)
- SRSF12 (serine and arginine rich splicing factor 12)
- PSMA4 (proteasome 20S subunit alpha 4)
- HNRNPD (heterogeneous nuclear ribonucleoprotein D)
- CDKN2AIP (CDKN2A interacting protein)
- DCAF12 (DDB1 and CUL4 associated factor 12)
- KF459542.1
- BTG2 (BTG anti-proliferation factor 2)
- TBC1D20 (TBC1 domain family member 20)
- SIAH2 (siah E3 ubiquitin protein ligase 2)
- IGSF1 (immunoglobulin superfamily member 1)
- MED1 (mediator complex subunit 1)
- ZBTB26 (zinc finger and BTB domain containing 26)
- NAIF1 (nuclear apoptosis inducing factor 1)
- BNC1 (basonuclin zinc finger protein 1)
- STAU2 (staufen double-stranded RNA binding protein 2)
- RFTN2 (raftlin family member 2)
- AAK1 (AP2 associated kinase 1)
- DNAL1 (dynein axonemal light chain 1)
- ESYT2 (extended synaptotagmin 2)
- MYLK3 (myosin light chain kinase 3)
- KDM2B (lysine demethylase 2B)
- LCOR (ligand dependent nuclear receptor corepressor)
- ERLEC1 (endoplasmic reticulum lectin 1)
- ACER3 (alkaline ceramidase 3)
- RPA3 (replication protein A3)
- NRAS (NRAS proto-oncogene, GTPase)
- FBXW2 (F-box and WD repeat domain containing 2)
- HIPK3 (homeodomain interacting protein kinase 3)
- PM20D2 (peptidase M20 domain containing 2)
- RNASEL (ribonuclease L)
- NUMB (NUMB endocytic adaptor protein)
- DNPEP (aspartyl aminopeptidase)
- XIAP (X-linked inhibitor of apoptosis)
- APPL1 (adaptor protein, phosphotyrosine interacting with PH domain and leucine zipper 1)
- TLCD5 (TLC domain containing 5)
- CD80 (CD80 molecule)
- TMEM120B (transmembrane protein 120B)
- REL (REL proto-oncogene, NF-kB subunit)
- LFNG (LFNG O-fucosylpeptide 3-beta-N-acetylglucosaminyltransferase)
- MMP16 (matrix metallopeptidase 16)
- CCNJ (cyclin J)
- SYT13 (synaptotagmin 13)
- EIF4G2 (eukaryotic translation initiation factor 4 gamma 2)
- SLC2A14 (solute carrier family 2 member 14)
- ZBTB2 (zinc finger and BTB domain containing 2)
- RABGAP1 (RAB GTPase activating protein 1)
- HAPSTR1 (HUWE1 associated protein modifying stress responses)
- MYBL1 (MYB proto-oncogene like 1)
- SORT1 (sortilin 1)
- SMTNL2 (smoothelin like 2)
- SMAD4 (SMAD family member 4)
- DDHD1 (DDHD domain containing 1)
- GALNT10 (polypeptide N-acetylgalactosaminyltransferase 10)
- NUCKS1 (nuclear casein kinase and cyclin dependent kinase substrate 1)
- ZNF367 (zinc finger protein 367)
- ACKR2 (atypical chemokine receptor 2)
- PTPRA (protein tyrosine phosphatase receptor type A)
- MARCHF6 (membrane associated ring-CH-type finger 6)
- KLF7 (KLF transcription factor 7)
- PRELID2 (PRELI domain containing 2)
- TCF21 (transcription factor 21)
- CALHM5 (calcium homeostasis modulator family member 5)
- TRAF6 (TNF receptor associated factor 6)
- SBSPON (somatomedin B and thrombospondin type 1 domain containing)
- ATP5MF-PTCD1 (ATP5MF-PTCD1 readthrough)
- UBE2W (ubiquitin conjugating enzyme E2 W)
- SNX22 (sorting nexin 22)
- KCTD15 (potassium channel tetramerization domain containing 15)
- GABPA (GA binding protein transcription factor subunit alpha)
- SEC23IP (SEC23 interacting protein)
- FMO2 (flavin containing dimethylaniline monoxygenase 2)
- NEMP1 (nuclear envelope integral membrane protein 1)
- MARK1 (microtubule affinity regulating kinase 1)
- IRAK1 (interleukin 1 receptor associated kinase 1)
- SYT1 (synaptotagmin 1)
- BEND4 (BEN domain containing 4)
- LRP2 (LDL receptor related protein 2)
- ARMC8 (armadillo repeat containing 8)
- SLC10A3 (solute carrier family 10 member 3)
- BCORL1 (BCL6 corepressor like 1)
- PTCD1 (pentatricopeptide repeat domain 1)
- RRAGD (Ras related GTP binding D)
- CLCN6 (Cl-/H+ antiporter 6)
- USP47 (ubiquitin specific peptidase 47)
- CCDC6 (coiled-coil domain containing 6)
- ERBB4 (erb-b2 receptor tyrosine kinase 4)
- OSTN (osteocrin)
- KIF26B (kinesin family member 26B)
- RARB (retinoic acid receptor beta)
- DNAJC14 (DnaJ heat shock protein family (Hsp40) member C14)
- TDRKH (tudor and KH domain containing)
- ZNF37A (zinc finger protein 37A)
- CARD10 (caspase recruitment domain family member 10)
- SH3GL2 (SH3 domain containing GRB2 like 2, endophilin A1)
- NOVA1 (NOVA alternative splicing regulator 1)
- RPAP2 (RNA polymerase II associated protein 2)
- LSM11 (LSM11, U7 small nuclear RNA associated)
- ABL2 (ABL proto-oncogene 2, non-receptor tyrosine kinase)
- ZNF652 (zinc finger protein 652)
- ARLN (allregulin)
- LCP2 (lymphocyte cytosolic protein 2)
- STC1 (stanniocalcin 1)
- EHF (ETS homologous factor)

microRNA family: miR-146-5p
